# hereditary spastic paraplegia 87

Organism: Homo sapiens
Source: Rat Genome Database disease ontology annotations
Evidence codes: IAGP association of genotype and phenotype

A hereditary spastic paraplegia characterized by infantile or early childhood onset of lower limb spasticity that has material basis in homozygous or compound heterozygous mutation in the TMEM63C gene on chromosome 14q24.3.

Genes annotated directly (1):
- TMEM63C (transmembrane protein 63C): IAGP from ClinVar; IAGP from OMIM; IAGP from ClinVar PMID:25741868

Identifier: DOID:0070456
Synonyms: autosomal recessive spastic paraplegia 87; SPG87
Parent terms: is a autosomal recessive disease; is a hereditary spastic paraplegia
